enzyme regulator activity
Arabidopsis thaliana, Gene Ontology annotations

A molecular function regulator that modulates a catalytic activity.

Identifier: GO:0030234
Synonyms: catalytic regulator activity; enzyme modulator
Parent terms: is a molecular function regulator activity
Child terms with annotated genes: enzyme inhibitor activity (224); enzyme activator activity (189); kinase regulator activity (109); phosphatase regulator activity (55); guiding stereospecific synthesis activity (11); ubiquitin-protein transferase regulator activity (14); nucleoside-triphosphatase regulator activity (148); peptidase regulator activity (48); dolichol-phosphate-mannose synthase regulator activity (1); methyltransferase regulator activity (2); acetolactate synthase regulator activity (2)
Aspect: molecular function
Further genes annotated only to more specific terms: 569
Evidence codes: IBA biological aspect of ancestor; IDA direct assay; IEA electronic annotation; IMP mutant phenotype; IPI physical interaction; TAS traceable author statement

Genes annotated directly (10):
- AT3G14910 (Rab3 GTPase-activating protein non-catalytic subunit): contributes to, IBA
- AT4G32460 (choice-of-anchor C domain protein, putative (Protein of unknown function, DUF642)): enables, IMP PMID:36432778; IBA
- ATPC1 (ATPase, F1 complex, gamma subunit protein): enables, TAS PMID:1826905; IEA
- ATPC2 (ATPase, F1 complex, gamma subunit protein): enables, TAS PMID:1826905; IEA
- DPMS2 (dolichol phosphate-mannose biosynthesis regulatory protein-like protein): enables, IEA; IBA
- ESP: enables, IDA PMID:11752388; IBA
- GLB1 (nitrogen regulatory P-II-like protein): enables, IEA; IBA
- LEJ1 (Cystathionine beta-synthase (CBS) family protein): enables, IPI with NTRC PMID:38028645
- PBP1: enables, IDA PMID:19965874; IBA
- RCA (rubisco activase): enables, IDA PMID:10430961

Genes annotated directly: enables, IEA (6):
- AT1G04810 (26S proteasome regulatory complex, non-ATPase subcomplex, Rpn2/Psmd1 subunit)
- AT1G75990 (PAM domain (PCI/PINT associated module) protein)
- RPN1B (26S proteasome regulatory subunit S2 1B)
- RPN1A (26S proteasome regulatory subunit S2 1A)
- EMB2719 (PAM domain (PCI/PINT associated module) protein)
- AT2G32730 (26S proteasome regulatory complex, non-ATPase subcomplex, Rpn2/Psmd1 subunit)

Genes annotated directly: enables, IBA (41):
- ARP5 (actin-related protein 5)
- AT1G12310 (Calcium-binding EF-hand family protein)
- AT1G18530 (EF hand calcium-binding protein family)
- AT1G29980 (choice-of-anchor C domain protein, putative (Protein of unknown function, DUF642))
- AT1G32250 (Calcium-binding EF-hand family protein)
- AT1G39070 (uncharacterized protein)
- AT1G62820 (Calcium-binding EF-hand family protein)
- AT2G34510 (choice-of-anchor C domain protein, putative (Protein of unknown function, DUF642))
- AT2G41090 (Calcium-binding EF-hand family protein)
- AT2G41800 (imidazolonepropionase (Protein of unknown function, DUF642))
- AT2G41810 (imidazolonepropionase (Protein of unknown function, DUF642))
- AT3G03000 (EF hand calcium-binding protein family)
- AT3G07720 (Galactose oxidase/kelch repeat superfamily protein)
- AT3G08030 (DNA-directed RNA polymerase subunit beta (Protein of unknown function, DUF642))
- AT3G25600 (Calcium-binding EF-hand family protein)
- AT3G55160 (thyroid adenoma-associated-like protein)
- AT4G26470 (Calcium-binding EF-hand family protein)
- AT4G37830 (cytochrome c oxidase-like protein)
- AT5G11420 (transmembrane protein, putative (Protein of unknown function, DUF642))
- AT5G14150 (Emb:.1 protein, putative (Protein of unknown function, DUF642))
- CAM1 (calmodulin 1)
- CAM2 (calmodulin 2)
- CAM3 (calmodulin 3)
- CAM4 (calmodulin 4)
- CAM5 (calmodulin 5)
- CAM6 (calmodulin 6)
- CAM7 (calmodulin 7)
- CAM8 (calmodulin 8)
- CAM9 (calmodulin 9)
- CML11 (calmodulin-like 11)
- CML37 (calmodulin like 37)
- CML41 (calmodulin-like 41)
- DGR1 (choice-of-anchor C domain protein, putative (Protein of unknown function, DUF642))
- DGR2 (transmembrane protein, putative (Protein of unknown function, DUF642))
- JAL31 (jacalin-related lectin 31)
- NSP1 (nitrile specifier protein 1)
- NSP2 (nitrile specifier protein 2)
- NSP3 (nitrile specifier protein 3)
- NSP4 (nitrile specifier protein 4)
- NSP5 (nitrile specifier protein 5)
- TCH3 (Calcium-binding EF hand family protein)
